Relations of Homo sapiens TST in curated interaction databases, through Pathway Commons

TST interacts with ABAT (BioGRID) [PMID 35831314]; ACOT1 (BioGRID) [PMID 31536960]; AIFM1 (BioGRID) [PMID 22939629]; AKR1C2 (BioGRID) [PMID 35831314]; ALDH4A1 (BioGRID) [PMID 31536960]; ANXA11 (BioGRID) [PMID 35831314]; BPHL (BioGRID) [PMID 31536960]; CFTR (IntAct) [PMID 36012204]; CLPP (IntAct/BioGRID) [PMID 26058080, 31056398, 32628020]; CMBL (BioGRID) [PMID 35831314]; DGUOK (BioGRID) [PMID 31536960]; DSTN (BioGRID) [PMID 31536960]; FABP3 (BioGRID) [PMID 31536960]; FAHD2A (BioGRID) [PMID 31536960, 35831314]; FKBP1A (BioGRID) [PMID 35831314]; GPI (BioGRID) [PMID 35831314]; GSTK1 (BioGRID) [PMID 31536960]; HEATR3 (BioGRID) [PMID 35271311]; HPDL (BioGRID) [PMID 22939629]; IDH2 (BioGRID) [PMID 31536960]; ISOC2 (BioGRID) [PMID 31536960]; LACTB2 (BioGRID) [PMID 35831314]; LARS2 (BioGRID) [PMID 31536960]; LRP4 (BioGRID) [PMID 31536960]; LYPLAL1 (BioGRID) [PMID 31536960, 35831314].
TST interacts with MRPL50 (IntAct/BioGRID) [PMID 26496610]; MSRB2 (BioGRID) [PMID 31536960]; MT-ND1 (BioGRID/HPRD) [PMID 6402020]; MT1X (BioGRID) [PMID 35831314]; MYDGF (BioGRID) [PMID 35831314]; NEDD8 (BioGRID) [PMID 22939629]; NHERF2 (BioGRID) [PMID 22939629]; NQO1 (BioGRID) [PMID 35831314]; PARP1 (BioGRID) [PMID 35013556]; PEBP1 (BioGRID) [PMID 31536960, 35831314]; PKM (BioGRID) [PMID 31536960]; PNMA2 (BioGRID) [PMID 33961781]; PPIL1 (BioGRID) [PMID 35831314]; PRSS1 (HPRD) [PMID 8340386]; PSMB2 (BioGRID) [PMID 22939629]; PSMD7 (BioGRID) [PMID 22939629]; RER1 (BioGRID) [PMID 35271311]; S100A16 (BioGRID) [PMID 22939629]; SEC22B (BioGRID) [PMID 22939629]; SEPTIN11 (BioGRID) [PMID 22939629]; SH3BGRL3 (BioGRID) [PMID 31536960]; SMAD4 (BioGRID) [PMID 31932471]; SNRPA (BioGRID) [PMID 22939629]; SOD2 (BioGRID) [PMID 31536960]; TIMM13 (BioGRID) [PMID 31536960].
TST interacts with TPI1 (BioGRID) [PMID 35831314]; TRIM67 (BioGRID) [PMID 36215168]; UBE2M (BioGRID) [PMID 22939629]; UBE2N (BioGRID) [PMID 31536960]; ZRANB1 (BioGRID) [PMID 35944360].